# mmu-miR-6907-5p

Organism: Mus musculus
Source: DIANA-TarBase v9

Targets supported by HITS-CLIP (14):
Afg3l2, Ccdc117, Cdsn, Gmip, Lars2, Map3k1, Npat, Pclaf, Pcna, Pdia3, Psmd14, Ramp2, S1pr3, Vps25
